Organism: Caenorhabditis elegans
Source: Alliance of Genome Resources disease annotations
Evidence codes: IEA electronic annotation

Associated genes (2):
- pat-3 (Integrin beta pat-3): marker via orthology, IEA based on ITGB2 (Hsa)
- sta-1 (Signal transducer and activator of transcription 1): implicated via orthology, IEA based on STAT4 (Hsa)

Disease: Vogt-Koyanagi-Harada disease
An autoimmune disease that is caused by T helper cell mediated autoimmune attack of melanocytes resulting in inflammation of the inside of the eye, whitening of hair, skin pigment loss, and meningitis.
Identifier: DOID:12297
Synonyms: Harada's disease; uveomeningoencephalitic syndrome; uveomeningoencephalitides; Uveomeningoencephalitis; VKH Syndrome; VKH Syndrome (Vogt Koyanagi Harada)
Parent terms: is a autoimmune disease of skin and connective tissue; is a uveitis; is a syndrome; is a autoimmune disease of the nervous system
